Disease: viral hepatitis
Species: Homo sapiens
Database: Rat Genome Database disease ontology annotations
Description: A hepatitis that involves viral infection causing inflammation of the liver.
Identifier: DOID:1884
Synonyms: viral hepatitis with hepatic coma
Parent terms: is a hepatitis; is a viral infectious disease
Child terms with annotated genes: Human Viral Hepatitis (214); Animal Viral Hepatitis (2)
Evidence codes: IAGP association of genotype and phenotype; IDA direct assay; IEP expression pattern; ISO sequence orthology

Genes annotated directly (9):
- TNFRSF13B (TNF receptor superfamily member 13B): IAGP from ClinVar PMID:1600708
- CA1 (carbonic anhydrase 1): IDA PMID:12806141
- IL18BP (interleukin 18 binding protein): IAGP from ClinVar
- STAT4 (signal transducer and activator of transcription 4): susceptibility, IEP PMID:24731448
- TREM1 (triggering receptor expressed on myeloid cells 1): disease progression, ISO PMID:27328755
- IFNG (interferon gamma): IEP PMID:17158635
- TERT (telomerase reverse transcriptase): disease progression, IEP PMID:17212643
- IL2 (interleukin 2): susceptibility, IAGP PMID:21162873
- CA2 (carbonic anhydrase 2): IDA PMID:12806141

Further genes annotated to more specific terms (210):
FOXP3, EIF2AK3, CEMIP2, MIR148A, PTPRC, MIR6881, CYP2A6, SLC10A1, CD274, MTHFR, PRF1, CD81, PPP1R15A, GPT, MIR125B2, NFKB1, IFNGR1, IRF1, MBL2, IL13, F2, IL6, CCL5, MIR378A, IL2RB,
IL10RB, MIR100, STAT2, MIR99A, MIR190A, STAT3, UBE2L3, NCR1, KIR3DL1, CYP3A4, CCL2, MIR365B, PTEN, PTX3, NCR3, APOA1, IL27, IL32, GPC3, KIR2DL2, ZC3H12A, MIR107, CYP27B1, MIR122, MX1,
BIRC3, MYD88, IL12B, EFTUD2, CPT1A, COL1A1, ABCB1, CCR5, MIR194-2, KAT2A, PRDM1, CD1D, PPIA, TLR4, KEAP1, C2, CD40, CLDN1, HLA-G, MIR192, MAP4K4, MIR1468, TNFSF13B, KIR3DS1, AFP,
CCL4L2, IL12A, ITPA, RIGI, RNASEL, SCARB1, UGT1A6, PPARA, ABCB11, IFNAR2, LGALS3, NFKBIA, VDR, CA9, MIRLET7C, KLRC1, TLR3, TGFB1, CTNNB1, GPT2, HLA-DQA1, CD163, TAP1, KIR2DS1, EIF2AK2,
IL10, CCND1, SAMHD1, LOX, IL21, SLC11A1, IFNAR1, TNFRSF1A, USP18, HLA-DRB1, CCR3, KLRK1, PDCD1, GRAP2, KRT8, STING1, ITGB6, IL1B, IL33R, LOXL2, OPRM1, IGF2, HLA-DPA1, HFE, AICDA,
MIR21, UGT1A1, TLR9, IFNA1, PREX2, IRF5, STAT1, IL33, IRF9, SPP1, GSTM1, HLA-C, XRCC1, CD68, ADIPOQ, CCN2, CCND2, MYC, MIR155, FAS, IL18, IFNB1, DOCK8, TNF, LEPR,
CLEC4M, SMAD4, MIR455, ZFHX3, MIR885, CTLA4, LDLR, CYP2E1, CRP, KRT18, IL17D, CYP2D6, PRDX5, MIR365A, ISG15, MIR146A, PLAU, HP, CXCL8, AURKA, PLAUR, IFNL4, IFNL1, C1QC, ADAR,
MPL, CD209, MIR204, FASLG, MIR223, CXCL10, TLR2, ANG, TNFAIP3, MIR181C, LPL, MIR193B, LEP, MIR378I, MIR28, IFNA2, HLA-DQB1, FBXO11, ITIH4, TLR7, GGT1, SLC6A4, IDO1, ABCA1, TLR8,
APOE, IFNL3, IL4, PRKCSH, JAK1, GSTT1, CD226, HLA-DPB1, CCL4, ACE
